# decreased cornea thickness

Organism: Mus musculus
Source: Mouse Genome Informatics, Mammalian Phenotype annotations of single-gene genotypes

decreased thickness of the cornea, the transparent anterior portion of the fibrous coat of the eye that serves as the chief refractory structure

Genes whose perturbation gives this phenotype (20):
- Adam17 (a disintegrin and metallopeptidase domain 17): Adam17<woe>/Adam17<woe> PMID:20194968
- Adipor1 (adiponectin receptor 1): Adipor1<tm1b(EUCOMM)Hmgu>/Adipor1<tm1b(EUCOMM)Hmgu>
- B3gnt7 (UDP-GlcNAc:betaGal beta-1,3-N-acetylglucosaminyltransferase 7): B3gnt7<tm1Akam>/B3gnt7<tm1Akam> PMID:29625490
- Bmp4 (bone morphogenetic protein 4): Bmp4<tm1Blh>/Bmp4<+> PMID:11722794
- Ccdc180 (coiled-coil domain containing 180): Ccdc180<tm1b(KOMP)Wtsi>/Ccdc180<+>
- Chst5 (carbohydrate sulfotransferase 5): Chst5<tm1Knsh>/Chst5<tm1Knsh> PMID:16938851
- Col8a2 (collagen, type VIII, alpha 2): Col8a2<Aca23>/Col8a2<+> PMID:19578028; Col8a2<Aca23>/Col8a2<Aca23> PMID:19578028
- Dpt (dermatopontin): Dpt<tm1Hsh>/Dpt<tm1Hsh> PMID:16877395
- Egfr (epidermal growth factor receptor): Egfr<tm1Wag>/Egfr<tm1Wag> PMID:7618085
- Frem1 (Fras1 related extracellular matrix protein 1): Frem1<bat>/Frem1<bat> PMID:21507892
- Kera (keratocan): Kera<tm1Cyl>/Kera<tm1Cyl> PMID:17911102
- Lgr4 (leucine-rich repeat-containing G protein-coupled receptor 4): Lgr4<Gt(LST020)Byg>/Lgr4<Gt(LST020)Byg> PMID:18424556
- Lum (lumican): Lum<tm1Wwk>/Lum<tm1Wwk> PMID:17911102
- Ppip5k2 (diphosphoinositol pentakisphosphate kinase 2): Ppip5k2<tm1b(EUCOMM)Wtsi>/Ppip5k2<tm1b(EUCOMM)Wtsi> PMID:38869368; Ppip5k2<em1Yul>/Ppip5k2<em1Yul> PMID:38869368; Ppip5k2<em1Yul>/Ppip5k2<+> PMID:38869368; 1 more
- Sh3pxd2b (SH3 and PX domains 2B): Sh3pxd2b<nee>/Sh3pxd2b<nee> PMID:21282566
- Slc39a13 (solute carrier family 39 (metal ion transporter), member 13): Slc39a13<tm1Thir>/Slc39a13<tm1Thir> PMID:18985159
- Tead1 (TEA domain family member 1): Tead1<tm1a(KOMP)Wtsi>/Tead1<+>; Tead1<tm1b(KOMP)Wtsi>/Tead1<+>
- Tgfb2 (transforming growth factor, beta 2): Tgfb2<tm1Doe>/Tgfb2<tm1Doe> PMID:11784073
- Wdr45 (WD repeat domain 45): Wdr45<em1Wrst>/Wdr45<em1Wrst> PMID:34043061; Wdr45<em1Wrst>/Y PMID:34043061
- Zfp469 (zinc finger protein 469): Zfp469<em1Chms>/Zfp469<em1Chms> PMID:34368841

Further genes annotated to more specific terms (2):
Col5a2, Col8a1

Identifier: MP:0005543
Synonyms: corneal thinning; decreased corneal thickness; decreased tunica cornea thickness; reduced cornea thickness; thin cornea
Parent terms: is a abnormal cornea thickness
Child terms with annotated genes: decreased cornea stroma thickness (10)
